Organism: Homo sapiens
Source: Harmonizome dataset PFOCR Pathway Figure Associations 2024
Set type: pathway
Association: protein-pathway associations extracted from figures in published literature
Measurement: association by literature curation

Genes (9):
EGF, HBEGF, NRG1, NRG2, NRG3, NRG4, RHEB, TAB2, TSC2

Gene set: PMC10875826__F1
(i) ERBB/HER family members and their cognate ligands (ii) Structural difference of various (I-VI) types of NRG1 (Pathway Figure Optical Character Recognition, )
Study: PMC10875826
Link: https://pfocr.wikipathways.org/figures/PMC10875826__F1.html
